Organism: Homo sapiens
Source: miEAA, GO Annotations indirect mature

microRNAs (7):
- hsa-let-7c-5p
- hsa-miR-128-3p
- hsa-miR-132-3p
- hsa-miR-181a-5p
- hsa-miR-218-5p
- hsa-miR-335-5p
- hsa-miR-93-5p

microRNA set: peptidyl-proline modification (GO:0018208)
